positive regulation of b cell proliferation
Homo sapiens, Harmonizome dataset GO Biological Process Annotations 2015

Any process that activates or increases the rate or extent of B cell proliferation. (Gene Ontology, GO_0030890)

Link: http://amigo.geneontology.org/amigo/term/GO:0030890
Set type: biological process

Genes (36):
- IL7 (interleukin 7)
- BCL2 (BCL2 apoptosis regulator)
- BCL6 (BCL6 transcription repressor)
- IL5 (interleukin 5)
- MEF2C (myocyte enhancer factor 2C)
- PELI1 (pellino E3 ubiquitin protein ligase 1)
- SASH3 (SAM and SH3 domain containing 3)
- PTPRC (protein tyrosine phosphatase receptor type C)
- TNFSF13B (TNF superfamily member 13b)
- MIF (macrophage migration inhibitory factor)
- CD38 (CD38 molecule)
- VAV3 (vav guanine nucleotide exchange factor 3)
- CLCF1 (cardiotrophin like cytokine factor 1)
- BST1 (bone marrow stromal cell antigen 1)
- WNT3A (Wnt family member 3A)
- ADA (adenosine deaminase)
- TNFRSF4 (TNF receptor superfamily member 4)
- IL13RA1 (interleukin 13 receptor subunit alpha 1)
- IL2 (interleukin 2)
- CD81 (CD81 molecule)
- TIRAP (TIR domain containing adaptor protein)
- GPR183 (G protein-coupled receptor 183)
- TNFRSF13C (TNF receptor superfamily member 13C)
- CD74 (CD74 molecule)
- IL13 (interleukin 13)
- NFATC2 (nuclear factor of activated T cells 2)
- NCKAP1L (NCK associated protein 1 like)
- TLR4 (toll like receptor 4)
- TICAM1 (TIR domain containing adaptor molecule 1)
- CARD11 (caspase recruitment domain family member 11)
- IRS2 (insulin receptor substrate 2)
- IL21 (interleukin 21)
- CD40 (CD40 molecule)
- IL4 (interleukin 4)
- CDKN1A (cyclin dependent kinase inhibitor 1A)
- CHRNB2 (cholinergic receptor nicotinic beta 2 subunit)
